nucleotide-sugar biosynthetic process
Mus musculus, Gene Ontology annotations

The chemical reactions and pathways resulting in the formation of nucleotide-sugars, any nucleotide-carbohydrate in which the distal phosphoric residue of a nucleoside 5'-diphosphate is in glycosidic linkage with a monosaccharide or monosaccharide derivative.

Identifier: GO:0009226
Synonyms: nucleotide-sugar anabolism; nucleotide-sugar biosynthesis; nucleotide-sugar formation; nucleotide-sugar synthesis
Parent terms: is a nucleotide-sugar metabolic process; is a carbohydrate derivative biosynthetic process; is a nucleoside phosphate biosynthetic process
Child terms with annotated genes: UDP-N-acetylglucosamine biosynthetic process (9); CMP-N-acetylneuraminate biosynthetic process (4); UDP-glucuronate biosynthetic process (1); GDP-mannose biosynthetic process (6); UDP-D-xylose biosynthetic process (1); CMP-keto-3-deoxy-D-manno-octulosonic acid biosynthetic process (1); GDP-L-fucose biosynthetic process (6)
Aspect: biological process
Evidence codes: IEA electronic annotation

Genes annotated directly (1):
- Gfus (GDP-L-fucose synthase): involved in, IEA

Further genes annotated to more specific terms (26):
- Cmas (cytidine monophospho-N-acetylneuraminic acid synthetase)
- Fcsk (fucose kinase)
- Fpgt (fucose-1-phosphate guanylyltransferase)
- Fuom (fucose mutarotase)
- Gfpt1 (glutamine fructose-6-phosphate transaminase 1)
- Gfpt2 (glutamine fructose-6-phosphate transaminase 2)
- Gmds (GDP-mannose 4, 6-dehydratase)
- Gmppa (GDP-mannose pyrophosphorylase A)
- Gmppb (GDP-mannose pyrophosphorylase B)
- Gne (glucosamine (UDP-N-acetyl)-2-epimerase/N-acetylmannosamine kinase)
- Gnpda1 (glucosamine-6-phosphate deaminase 1)
- Gnpda2 (glucosamine-6-phosphate deaminase 2)
- Gnpnat1 (glucosamine-phosphate N-acetyltransferase 1)
- Hk1 (hexokinase 1)
- Mpi (mannose phosphate isomerase)
- Nagk (N-acetylglucosamine kinase)
- Nanp (N-acetylneuraminic acid phosphatase)
- Nans (N-acetylneuraminic acid synthase (sialic acid synthase))
- Pgm3 (phosphoglucomutase 3)
- Pmm1 (phosphomannomutase 1)
- Pmm2 (phosphomannomutase 2)
- Slc35c1 (solute carrier family 35, member C1)
- Uap1 (UDP-N-acetylglucosamine pyrophosphorylase 1)
- Uap1l1 (UDP-N-acetylglucosamine pyrophosphorylase 1 like 1)
- Ugdh (UDP-glucose dehydrogenase)
- Uxs1 (UDP-glucuronate decarboxylase 1)
